Phenotype: transgene expression reduced (part 2 of 2)
Species: Caenorhabditis elegans
Database: WormBase phenotype annotations
Description: Any decrease in the intensity of expression of a gene product produced by exogenous DNA that has been introduced into the organism compared to its expression in control animals.
Identifier: WBPhenotype:0001278
Parent terms: is a level of transgene expression variant
Child terms with annotated genes: transgene expression reduced male (9); transgene expression reduced hermaphrodite (2); transgene expression undetectable (77)

Genes whose perturbation gives this phenotype, continued:
- mdt-26: (RNAi) WBPaper00065308
- lir-2: (RNAi) WBPaper00048645
- atl-1: (RNAi) WBPaper00026962
- nhr-7: (RNAi) WBPaper00048645
- rpl-30 (Large ribosomal subunit protein eL30): (RNAi) WBPaper00043917
- cwn-1: (RNAi) WBPaper00043969
- snap-1: (RNAi) WBPaper00043917
- flh-3: (RNAi) WBPaper00041129
- ruvb-1: (RNAi) WBPaper00042204; (RNAi) WBPaper00065308
- sek-1: (allele) WBPaper00039783; (RNAi) WBPaper00036008; (RNAi) WBPaper00040565; 1 more
- tba-2: (RNAi) WBPaper00059214
- npp-2: (RNAi) WBPaper00040620
- emc-6: (allele) WBPaper00042060
- C16A3.6: (RNAi) WBPaper00042204
- imb-3: (RNAi) WBPaper00043917
- ama-1 (DNA-directed RNA polymerase II subunit RPB1): (RNAi) WBPaper00005411; (RNAi) WBPaper00049830
- rpl-6: (RNAi) WBPaper00046421
- pes-9: (RNAi) WBPaper00040287
- pod-2: (RNAi) WBPaper00041129
- nud-2: (RNAi) WBPaper00041129
- lin-23: (RNAi) WBPaper00029221
- nhr-67 (Nuclear hormone receptor family member nhr-67): (RNAi) WBPaper00048645
- rps-17: (RNAi) WBPaper00043917
- ZK970.t3: (RNAi) WBPaper00050142
- C18D1.21: (RNAi) WBPaper00048645
- bir-1: (RNAi) WBPaper00005853
- somi-1: (RNAi) WBPaper00040280; (RNAi) WBPaper00048645
- sta-2: (allele) WBPaper00053771; (RNAi) WBPaper00041022; (RNAi) WBPaper00038424
- lin-35: (RNAi) WBPaper00027723
- R03G5.6: (RNAi) WBPaper00036008
- syx-5: (RNAi) WBPaper00040559
- sek-3: (RNAi) WBPaper00049830
- ZK973.8: (RNAi) WBPaper00038374
- snr-6: (RNAi) WBPaper00043917
- mls-1: (RNAi) WBPaper00048645
- ZK1290.18: (allele) WBPaper00050142
- rpl-17: (RNAi) WBPaper00043917
- pbrm-1: (RNAi) WBPaper00040863
- cri-2: (RNAi) WBPaper00031865
- duox-2: (RNAi) WBPaper00040565
- nduf-5: (RNAi) WBPaper00042204
- mir-4926: (RNAi) WBPaper00031865
- arf-6: (RNAi) WBPaper00049830
- F21D5.9: (RNAi) WBPaper00048645
- inpp-1: (RNAi) WBPaper00042204
- ran-1: (RNAi) WBPaper00041129
- Y53G8AR.9: (RNAi) WBPaper00048645
- rpn-7: (RNAi) WBPaper00043917
- D2030.11: (RNAi) WBPaper00048645
- ldb-1: (RNAi) WBPaper00004360
- eat-18: (RNAi) WBPaper00042204
- rtfo-1: (RNAi) WBPaper00065308
- rpl-5 (Large ribosomal subunit protein uL18): (RNAi) WBPaper00046421
- odr-7: (RNAi) WBPaper00048645
- fars-2: (RNAi) WBPaper00042204
- pid-2 (Protein pid-2): (RNAi) WBPaper00031865
- let-23: (allele) WBPaper00027035; (allele) WBPaper00035553
- nekl-2: (RNAi) WBPaper00049830
- Y54E10A.10: (RNAi) WBPaper00042204
- spsp-1: (RNAi) WBPaper00031865
- daf-18: (RNAi) WBPaper00032946; (RNAi) WBPaper00038374
- mdt-31: (RNAi) WBPaper00065308
- fos-1: (RNAi) WBPaper00032298; (RNAi) WBPaper00048645
- exoc-8: (RNAi) WBPaper00041129
- B0379.7: (RNAi) WBPaper00031865
- W09C5.1: (RNAi) WBPaper00042204
- snr-1: (RNAi) WBPaper00043917
- daf-5: (RNAi) WBPaper00038374
- rps-7: (RNAi) WBPaper00043917
- hlh-2 (Helix-loop-helix protein hlh-2): (RNAi) WBPaper00006303; (RNAi) WBPaper00028783; (RNAi) WBPaper00006370; 4 more
- mlst-8: (RNAi) WBPaper00042204
- sep-1: (allele) WBPaper00031064
- tax-6: (allele) WBPaper00027106
- gtf-2F1: (RNAi) WBPaper00049830
- gap-1: (allele) WBPaper00005245
- R05G6.10: (RNAi) WBPaper00046421
- hipr-1: (RNAi) WBPaper00041129
- cdc-42: (RNAi) WBPaper00031857
- kvs-1: (RNAi) WBPaper00025063
- his-44: (RNAi) WBPaper00041129
- pmk-3: (RNAi) WBPaper00049830
- lex-1: (RNAi) WBPaper00065308
- K07A3.3: (RNAi) WBPaper00035985
- F44F1.6: (RNAi) WBPaper00046421
- tbx-36 (Putative T-box protein 36): (RNAi) WBPaper00048645
- tbx-2: (RNAi) WBPaper00048645
- rack-1: (RNAi) WBPaper00034709; (RNAi) WBPaper00033094; (RNAi) WBPaper00046421
- prp-9: (RNAi) WBPaper00042355
- nhr-80: (RNAi) WBPaper00027749; (RNAi) WBPaper00040863; (RNAi) WBPaper00048645
- laat-1 (Lysosomal amino acid transporter 1): (RNAi) WBPaper00046421
- arl-8: (allele) WBPaper00036285
- cmk-1: (allele) WBPaper00049050; (allele) WBPaper00049891
- hlh-3: (RNAi) WBPaper00048645
- nhr-92: (RNAi) WBPaper00048645
- rpl-31: (RNAi) WBPaper00043917
- rpc-1: (RNAi) WBPaper00042204
- ZK355.2: (RNAi) WBPaper00042204
- T04G9.4: (RNAi) WBPaper00046421
- ints-4: (RNAi) WBPaper00043917
- tbc-8 (Rab GTPase-activating protein tbc-8): (allele) WBPaper00041154; (RNAi) WBPaper00041154
- eef-2: (RNAi) WBPaper00039783
- mrps-2: (RNAi) WBPaper00031865
- nekl-4: (allele) WBPaper00067063
- K11D9.5 (ncRNA): (RNAi) WBPaper00041129; (RNAi) WBPaper00042204
- nsph-1.1: (RNAi) WBPaper00046421
- ZC262.7: (RNAi) WBPaper00041129
- cdc-14: (RNAi) WBPaper00040863; (RNAi) WBPaper00046421
- clec-140: (RNAi) WBPaper00048645
- par-6: (RNAi) WBPaper00041129
- ire-1: (allele) WBPaper00005432; (allele) WBPaper00042524; (RNAi) WBPaper00035302; 1 more
- gldi-8: (RNAi) WBPaper00048645
- rps-27: (RNAi) WBPaper00031865; (RNAi) WBPaper00043917
- hel-1: (RNAi) WBPaper00041129; (RNAi) WBPaper00048645; (RNAi) WBPaper00043917
- ztf-13: (RNAi) WBPaper00048645
- ham-3: (RNAi) WBPaper00040280
- lin-53: (RNAi) WBPaper00054913
- elt-2: (RNAi) WBPaper00006178; (RNAi) WBPaper00031042; (RNAi) WBPaper00031227; 9 more
- C10C5.5 (N-acyl-aliphatic-L-amino acid amidohydrolase): (RNAi) WBPaper00046421
- tmyb-1: (RNAi) WBPaper00046421
- aps-1: (RNAi) WBPaper00041129; (RNAi) WBPaper00004278
- ZK970.t1: (RNAi) WBPaper00050142
- mapk-15: (RNAi) WBPaper00049830
- nap-1: (RNAi) WBPaper00042204; (RNAi) WBPaper00065308
- wdr-46: (RNAi) WBPaper00042204
- tif-1A: (RNAi) WBPaper00042204
- pbs-2: (RNAi) WBPaper00041129; (RNAi) WBPaper00046421
- let-49: (RNAi) WBPaper00003858
- ccch-2: (RNAi) WBPaper00048645
- cdgs-1: (RNAi) WBPaper00041129
- mdt-17: (RNAi) WBPaper00065308
- thoc-2: (RNAi) WBPaper00041129
- rheb-1: (RNAi) WBPaper00042204
- swsn-3: (RNAi) WBPaper00040280
- eor-1: (allele) WBPaper00005344; (allele) WBPaper00057073
- hsf-1: (RNAi) WBPaper00006111; (RNAi) WBPaper00035891; (RNAi) WBPaper00040863; 5 more
- drl-1: (allele) WBPaper00066134
- pal-1: (allele) WBPaper00003428
- vha-4: (RNAi) WBPaper00041129
- ccnk-1: (RNAi) WBPaper00041129
- mdt-8: (RNAi) WBPaper00065308
- alh-4: (RNAi) WBPaper00049830
- chaf-2: (RNAi) WBPaper00065308
- wdr-12: (RNAi) WBPaper00042204
- ceh-27: (RNAi) WBPaper00048645
- cle-1: (RNAi) WBPaper00042204
- his-55: (RNAi) WBPaper00041129
- cdk-4 (Cyclin-dependent kinase 4 homolog): (RNAi) WBPaper00065308
- npp-10: (RNAi) WBPaper00040620
- hlh-12: (RNAi) WBPaper00046828
- ZK418.5: (RNAi) WBPaper00042204
- ceh-31: (allele) WBPaper00032309
- miz-1: (RNAi) WBPaper00048645
- R53.4: (RNAi) WBPaper00006488
- M04C9.4: (RNAi) WBPaper00031865
- pop-1: (allele) WBPaper00026704; (RNAi) WBPaper00035290; (RNAi) WBPaper00024976; 4 more
- pos-1: (RNAi) WBPaper00044315; (RNAi) WBPaper00046960; (RNAi) WBPaper00048645
- nhr-49: (allele) WBPaper00039781; (RNAi) WBPaper00039781; (RNAi) WBPaper00046830; 2 more
- F56G4.8: (allele) WBPaper00056554
- pas-2: (RNAi) WBPaper00046421
- prp-38: (RNAi) WBPaper00042204
- kola-3: (RNAi) WBPaper00046421
- rpl-35: (RNAi) WBPaper00046421; (RNAi) WBPaper00043917
- par-1: (RNAi) WBPaper00041129
- W02B12.12: (RNAi) WBPaper00046421
- zip-2: (allele) WBPaper00035891; (allele) WBPaper00045829; (RNAi) WBPaper00035891; 2 more
- tpa-1: (allele) WBPaper00041022; (RNAi) WBPaper00033094
- pptr-1: (RNAi) WBPaper00032946
- T24B8.7: (RNAi) WBPaper00041129
- lgg-2: (RNAi) WBPaper00036347
- trr-1: (RNAi) WBPaper00035979; (RNAi) WBPaper00065308
- aars-2 (Alanine--tRNA ligase, cytoplasmic): (RNAi) WBPaper00040559
- nhr-170 (Nuclear Hormone Receptor family): (RNAi) WBPaper00048645
- skr-2: (RNAi) WBPaper00029221
- let-70: (RNAi) WBPaper00031865; (RNAi) WBPaper00049830
- phf-5: (RNAi) WBPaper00065308
- nhr-82: (RNAi) WBPaper00048645
- F56C9.12: (RNAi) WBPaper00065308
- cir-1: (RNAi) WBPaper00065308
- let-607: (RNAi) WBPaper00048645
- C33D12.17 (ncRNA): (allele) WBPaper00032309
- emb-85: (allele) WBPaper00003363
- fahd-1: (RNAi) WBPaper00031865
- mdt-22: (RNAi) WBPaper00042204; (RNAi) WBPaper00050142
- ceh-99: (RNAi) WBPaper00048645
- mdl-1: (RNAi) WBPaper00040863
- nhr-36: (RNAi) WBPaper00040863
- T07D4.2: (RNAi) WBPaper00046421
- C14C10.8: (RNAi) WBPaper00042204
- C03D6.9: (RNAi) WBPaper00065308
- mel-46: (RNAi) WBPaper00034647
- elo-3: (RNAi) WBPaper00031865; (RNAi) WBPaper00042204
- set-16: (RNAi) WBPaper00035891; (RNAi) WBPaper00035979
- C43E11.9 (60S ribosome subunit biogenesis protein NIP7 homolog): (RNAi) WBPaper00042204
- mab-5: (allele) WBPaper00044285
- rotr-1: (RNAi) WBPaper00042204
- ssp-16: (RNAi) WBPaper00031865
- lgg-1: (RNAi) WBPaper00036347; (RNAi) WBPaper00031045
- cdk-9: (RNAi) WBPaper00005411
- vab-10: (RNAi) WBPaper00031865
- gck-4: (RNAi) WBPaper00031865
- rsks-1: (RNAi) WBPaper00041212
- pha-4: (RNAi) WBPaper00040180; (RNAi) WBPaper00048645
- bub-3 (Mitotic checkpoint protein bub-3): (RNAi) WBPaper00032463
- php-3: (RNAi) WBPaper00048645
- F40C5.1: (RNAi) WBPaper00046421
- unc-31: (allele) WBPaper00050142
- sftb-1: (RNAi) WBPaper00042355
- T26A8.4 (C3H1-type domain-containing protein): (RNAi) WBPaper00048645
- cct-5: (RNAi) WBPaper00043917
- egl-38: (allele) WBPaper00025221
- sec-24.1: (RNAi) WBPaper00041076
- rpl-23A.1: (RNAi) WBPaper00046421
- sto-2 (Stomatin-2): (RNAi) WBPaper00031865
- phb-2: (RNAi) WBPaper00042576
- Y62F5A.11: (RNAi) WBPaper00065308
- hmg-4: (RNAi) WBPaper00042204; (RNAi) WBPaper00048645
- rpl-22: (RNAi) WBPaper00031865; (RNAi) WBPaper00043917
- clpp-1: (RNAi) WBPaper00031084; (RNAi) WBPaper00050142; (RNAi) WBPaper00050412
- pept-1: (RNAi) WBPaper00041129; (RNAi) WBPaper00045460
- unc-13: (allele) WBPaper00042524
- nhr-196: (RNAi) WBPaper00048645
- fib-1: (RNAi) WBPaper00065308
- K07A1.10: (RNAi) WBPaper00046421
- ntl-3: (RNAi) WBPaper00065308
- T10E9.6: (RNAi) WBPaper00046421
- swsn-9: (RNAi) WBPaper00040280
- sem-4: (allele) WBPaper00027035; (RNAi) WBPaper00048645
- tph-1 (Biopterin-dependent aromatic amino acid hydroxylase family profile domain-containing protein): (allele) WBPaper00050142
- lipl-4: (RNAi) WBPaper00040180
- eef-1A.2: (RNAi) WBPaper00039783
- ceh-10: (allele) WBPaper00036308
- K09C4.5: (RNAi) WBPaper00042204
- klp-4: (allele) WBPaper00049891
- atp-5: (RNAi) WBPaper00049830
- smk-1: (RNAi) WBPaper00027157
- dmo-3: (allele) WBPaper00003363
- hlh-8: (RNAi) WBPaper00003174
- mdt-11: (RNAi) WBPaper00065308
- spt-4: (RNAi) WBPaper00065308
- hmg-11: (RNAi) WBPaper00048645
- haf-1: (allele) WBPaper00041370; (allele) WBPaper00049307
- lin-26: (RNAi) WBPaper00048645
- npl-4.1: (RNAi) WBPaper00049830
- vab-3: (RNAi) WBPaper00048645
- emg-1: (RNAi) WBPaper00042204
- pafo-1: (RNAi) WBPaper00065308
- F48A9.6: (RNAi) WBPaper00048645
- pms-2: (RNAi) WBPaper00048645
- paqr-2: (allele) WBPaper00046830
- atp-2: (RNAi) WBPaper00049830
- eri-7: (RNAi) WBPaper00031865
- die-1: (RNAi) WBPaper00027683; (RNAi) WBPaper00048645
- set-9: (RNAi) WBPaper00065308
- dpy-9: (allele) WBPaper00058872
- znf-207: (RNAi) WBPaper00048645
- lir-1: (RNAi) WBPaper00040863
- cgh-1: (RNAi) WBPaper00032974
- lin-40: (RNAi) WBPaper00040863; (RNAi) WBPaper00048645; (RNAi) WBPaper00049830; 2 more
- rps-2 (Small ribosomal subunit protein uS5): (RNAi) WBPaper00043917
- nhr-34: (RNAi) WBPaper00040863
- col-49: (RNAi) WBPaper00031865
- rpn-3: (RNAi) WBPaper00031865
- rpl-10a: (RNAi) WBPaper00041065
- nhr-114: (allele) WBPaper00048645; (RNAi) WBPaper00048645
- vps-34: (RNAi) WBPaper00040180
- rpm-1: (RNAi) WBPaper00049830
- lag-1: (RNAi) WBPaper00005357; (RNAi) WBPaper00032298; (RNAi) WBPaper00048645
- F26D10.24: (RNAi) WBPaper00035216
- madf-4: (RNAi) WBPaper00040863
- usp-46: (allele) WBPaper00044602
- nifk-1: (RNAi) WBPaper00042204
- dsh-1: (RNAi) WBPaper00036044
- T02H6.1: (RNAi) WBPaper00042204
- hmgs-1 (Hydroxymethylglutaryl-CoA synthase): (RNAi) WBPaper00049830
- pdp-1: (RNAi) WBPaper00038374
- Y57A10A.27: (RNAi) WBPaper00042204
- his-2: (RNAi) WBPaper00041129
- C06E2.1: (RNAi) WBPaper00048645
- gsp-1: (RNAi) WBPaper00041212; (RNAi) WBPaper00065308
- pas-4: (RNAi) WBPaper00043917
- E03H4.8: (RNAi) WBPaper00041129
- T10C6.7: (RNAi) WBPaper00042204
- nipi-3: (allele) WBPaper00041022; (RNAi) WBPaper00031666
- klp-7: (RNAi) WBPaper00031865
- cyp-33C3 (CYtochrome P450 family): (RNAi) WBPaper00042204
- zip-1 (BZIP domain-containing protein): (RNAi) WBPaper00064532
- T09D3.3 (EB domain-containing protein): (RNAi) WBPaper00046421
- gcy-8: (allele) WBPaper00031874
- ubl-5 (Ubiquitin-like protein 5): (RNAi) WBPaper00027723; (RNAi) WBPaper00031084; (RNAi) WBPaper00037991; 2 more
- nhr-50: (RNAi) WBPaper00048645
- rars-1: (RNAi) WBPaper00042204
- nhr-23 (Nuclear hormone receptor family member nhr-23): (RNAi) WBPaper00006295; (RNAi) WBPaper00030774; (RNAi) WBPaper00042204; 1 more
- K02F3.16: (allele) WBPaper00035891; (allele) WBPaper00045829
- ceh-44 (Homeobox protein cut-like ceh-44): (RNAi) WBPaper00048645
- F23B12.7: (RNAi) WBPaper00042204; (RNAi) WBPaper00048645
- cacn-1: (RNAi) WBPaper00045459
- icd-2: (RNAi) WBPaper00048645
- sex-1 (Steroid hormone receptor family member cnr14): (RNAi) WBPaper00048645
- sel-1: (allele) WBPaper00049977
- rpl-18: (RNAi) WBPaper00043917
- nhr-164: (RNAi) WBPaper00048645
- atg-2: (allele) WBPaper00042320
- F31E3.2: (RNAi) WBPaper00028766
- sgk-1 (Serine/threonine-protein kinase sgk-1): (allele) WBPaper00045812; (RNAi) WBPaper00042204
- dcp-66: (RNAi) WBPaper00026805; (RNAi) WBPaper00048645; (RNAi) WBPaper00042355; 2 more
- chc-1: (RNAi) WBPaper00041129
- hlh-4: (RNAi) WBPaper00048645
- vha-1 (V-type proton ATPase 16 kDa proteolipid subunit c 1): (RNAi) WBPaper00041129; (RNAi) WBPaper00046421; (RNAi) WBPaper00043917
- F44E2.7: (RNAi) WBPaper00040863
- nhr-22: (RNAi) WBPaper00048645
- gei-13: (RNAi) WBPaper00048645
- crp-1: (RNAi) WBPaper00031857
- gld-2 (Poly(A) RNA polymerase gld-2;polynucleotide adenylyltransferase): (RNAi) WBPaper00046960
- cbp-3: (RNAi) WBPaper00049830; (RNAi) WBPaper00065308
- dyn-1: (RNAi) WBPaper00038424
- nol-53: (RNAi) WBPaper00042204
- pkc-3: (RNAi) WBPaper00033094
- dre-1: (RNAi) WBPaper00042204
- nhr-17: (RNAi) WBPaper00042204; (RNAi) WBPaper00048645
- plk-1 (Serine/threonine-protein kinase plk-1): (RNAi) WBPaper00042204
- R13H8.3: (allele) WBPaper00025199; (allele) WBPaper00040863
- hsp-3 (Heat shock 70 kDa protein C): (allele) WBPaper00041022; (RNAi) WBPaper00041022; (RNAi) WBPaper00042204
- xol-1: (RNAi) WBPaper00046421
- mdt-10: (RNAi) WBPaper00003858; (RNAi) WBPaper00065308
- F09C12.2: (RNAi) WBPaper00049830
- gpx-1: (RNAi) WBPaper00040287
- his-63: (RNAi) WBPaper00041129
- egl-44: (RNAi) WBPaper00027683
- rrsr-1: (RNAi) WBPaper00042204
- dcar-1: (RNAi) WBPaper00054913
- ril-2: (RNAi) WBPaper00042204
- rpl-23: (RNAi) WBPaper00043917
- cwp-4: (RNAi) WBPaper00048645
- ncbp-1: (RNAi) WBPaper00042204
- ubc-13: (RNAi) WBPaper00042204
- mdt-6: (RNAi) WBPaper00003858
- mcm-3AP (PCI domain-containing protein): (RNAi) WBPaper00031865
- rpl-14: (RNAi) WBPaper00043917
- ceh-20 (Homeobox protein ceh-20): (allele) WBPaper00028766; (RNAi) WBPaper00028766; (RNAi) WBPaper00044285; 2 more
- M117.3: (RNAi) WBPaper00034717; (RNAi) WBPaper00041129
- W06E11.1: (RNAi) WBPaper00042204
- elt-3: (RNAi) WBPaper00032062
- mdt-20: (RNAi) WBPaper00065308
- K12H6.12: (RNAi) WBPaper00048645
- C53H9.2: (RNAi) WBPaper00042204
- tub-2: (RNAi) WBPaper00031865
- nath-10: (RNAi) WBPaper00042204
- Y71F9AL.12: (RNAi) WBPaper00041065
- apb-1: (RNAi) WBPaper00043917
- M60.4: (RNAi) WBPaper00046421
- ins-18: (RNAi) WBPaper00031230
- C50D2.1: (RNAi) WBPaper00042204
- his-49: (RNAi) WBPaper00041129
- lin-65: (allele) WBPaper00050412
- lin-1: (allele) WBPaper00035553; (RNAi) WBPaper00026783
- rps-8 (Small ribosomal subunit protein eS8): (RNAi) WBPaper00043917
- unc-62: (RNAi) WBPaper00044285; (RNAi) WBPaper00048645
- snpc-1.1: (RNAi) WBPaper00049830
- K12H4.3 (Ribosome biogenesis protein BRX1 homolog): (RNAi) WBPaper00042204
- npl-4.2: (RNAi) WBPaper00049830
- glp-1 (glp-1/Notch intracellular domain): (RNAi) WBPaper00044098
- rpn-2: (RNAi) WBPaper00039783
- fkh-6: (RNAi) WBPaper00040863
- T08B1.1: (RNAi) WBPaper00042204
- F56G4.10: (allele) WBPaper00056554
- nhr-127: (RNAi) WBPaper00048645
- hxk-1: (RNAi) WBPaper00046421
- myrf-1: (RNAi) WBPaper00048645
- subs-4: (RNAi) WBPaper00043917
- nhr-120: (RNAi) WBPaper00048645
- usp-39: (RNAi) WBPaper00042355
- rpl-10L (Large ribosomal subunit protein uL16): (RNAi) WBPaper00046421
- F29B9.11: (RNAi) WBPaper00042204
- F32B5.6: (RNAi) WBPaper00031865
- ada-2: (RNAi) WBPaper00040863
- trak-1: (RNAi) WBPaper00031865
- vha-2: (RNAi) WBPaper00041129; (RNAi) WBPaper00043917
- alh-6: (RNAi) WBPaper00041129
- egl-13: (allele) WBPaper00006298
- nlp-12: (RNAi) WBPaper00031865
- pst-2: (RNAi) WBPaper00042204
- sft-4: (RNAi) WBPaper00031865; (RNAi) WBPaper00040287
- skr-1: (RNAi) WBPaper00029221
- hlh-6: (allele) WBPaper00033118
- emb-5: (RNAi) WBPaper00065308
- R151.11: (RNAi) WBPaper00046421
- ZK673.4: (RNAi) WBPaper00048645
- erfa-1: (RNAi) WBPaper00043917
- sbp-1: (RNAi) WBPaper00027707; (RNAi) WBPaper00035503; (RNAi) WBPaper00048645; 1 more
- atp-1: (RNAi) WBPaper00049830
- his-11: (RNAi) WBPaper00041129
- mir-5595: (RNAi) WBPaper00048645
- wnk-1: (RNAi) WBPaper00037955
- bed-3: (RNAi) WBPaper00048645
- nhr-281: (RNAi) WBPaper00048645
- nurf-1: (RNAi) WBPaper00048645
- npp-6: (RNAi) WBPaper00041129; (RNAi) WBPaper00040620; (RNAi) WBPaper00040559
- K11G9.12 (ncRNA): (allele) WBPaper00045993
- lin-44: (RNAi) WBPaper00043969
- sptf-3: (allele) WBPaper00040151; (RNAi) WBPaper00048645
- amo-5: (allele) WBPaper00003363
- rrp-8: (RNAi) WBPaper00065308
- tbb-1 (Tubulin beta chain): (RNAi) WBPaper00059214
- F26H9.5: (RNAi) WBPaper00049830
- mrpl-4 (Large ribosomal subunit protein uL4m): (RNAi) WBPaper00042204
- lin-45: (allele) WBPaper00057074
- atf-7: (RNAi) WBPaper00041211
- set-21: (RNAi) WBPaper00065308
- atg-18: (RNAi) WBPaper00040180
- daf-7: (allele) WBPaper00032073; (RNAi) WBPaper00031865
- F57B9.3: (RNAi) WBPaper00043917
- rpl-36: (RNAi) WBPaper00043917
- ints-2: (RNAi) WBPaper00042204
- gld-1: (RNAi) WBPaper00031865
- taf-1: (RNAi) WBPaper00042204; (RNAi) WBPaper00065308
- let-60: (allele) WBPaper00035553
- mom-5: (RNAi) WBPaper00029120
- Y48B6A.13: (RNAi) WBPaper00046421
- F25H2.4: (RNAi) WBPaper00041129
- Y45G5AM.9: (allele) WBPaper00048645
- bub-1: (RNAi) WBPaper00049943
- sls-2.15: (RNAi) WBPaper00046421
- etr-1: (RNAi) WBPaper00041129
- F49H12.3: (RNAi) WBPaper00046421
- rpl-26: (RNAi) WBPaper00043917
- W10C8.17: (RNAi) WBPaper00036044; (RNAi) WBPaper00005116
- rpb-2: (RNAi) WBPaper00041129
- clec-65: (RNAi) WBPaper00031865
- cct-2: (RNAi) WBPaper00043917
- rbm-26: (RNAi) WBPaper00040863; (RNAi) WBPaper00042204; (RNAi) WBPaper00048645
- let-630: (RNAi) WBPaper00042204
- nduf-9: (RNAi) WBPaper00041129
- bar-1: (allele) WBPaper00025199; (RNAi) WBPaper00036044
- cnk-1: (RNAi) WBPaper00031865
- K10B3.5: (RNAi) WBPaper00040863
- mdt-9: (RNAi) WBPaper00065308
- AH9.1: (RNAi) WBPaper00046421
- nhr-159: (RNAi) WBPaper00048645
- affl-2: (allele) WBPaper00059863
- bec-1: (RNAi) WBPaper00031045
- C06A1.9 (ncRNA): (RNAi) WBPaper00049830
- ndub-2: (RNAi) WBPaper00042204
- blmp-1: (RNAi) WBPaper00040863
- acy-1: (RNAi) WBPaper00031865
- mom-2: (RNAi) WBPaper00043969

Further genes annotated to more specific terms (38):
- zen-4 (Kinesin-like protein)
- dph-1 (2-(3-amino-3-carboxypropyl)histidine synthase subunit 1)
- eif-1.A (Eukaryotic translation initiation factor 4C)
- eef-1G (putative elongation factor 1-gamma)
- R03C1.6 (ncRNA)
- eor-2 (EOR-2)
- eat-6 (Sodium/potassium-transporting ATPase subunit alpha)
- daf-12 (Nuclear hormone receptor HR3;Nuclear hormone receptor family member daf-12)
- daf-9 (3-ketosteroid oxygenase;Cytochrome P450)
- spn-4 (RRM domain-containing protein)
- cog-1 (Homeobox domain-containing protein)
- san-1 (BUB1 N-terminal domain-containing protein)
- rpoa-2 (DNA-directed RNA polymerase I subunit RPA2 homolog)
- med-1 (GATA-type domain-containing protein)
- F17C11.15 (ncRNA)
- lin-11 (Protein lin-11)
- rsl-24D1 (putative ribosome biogenesis protein RLP24)
- fozi-1 (Formin-homology and zinc finger domains protein 1)
- repo-1 (Splicing factor 3A subunit 2)
- unc-51 (Serine/threonine-protein kinase unc-51)
- sap-49 (Splicing factor 3B subunit 4)
- mex-5 (Zinc finger protein mex-5)
- dmd-3 (Doublesex- and mab-3-related transcription factor dmd-3)
- cyb-3 (G2/mitotic-specific cyclin-B3)
- Y43B11AR.7 (ncRNA)
- rps-4 (Small ribosomal subunit protein eS4)
- F17C11.14 (ncRNA)
- xpf-1 (DNA repair endonuclease XPF)
- pno-1 (RNA-binding protein pno-1)
- copg-1 (Coatomer subunit gamma;putative coatomer subunit gamma)
- spe-9 (Sperm transmembrane protein 9)
- med-2 (GATA-type domain-containing protein)
- csp-2 (Putative inactive caspase subunit p14)
- pabp-2 (RRM domain-containing protein)
- mex-1 (C3H1-type domain-containing protein)
- mdf-2 (HORMA domain-containing protein;Mitotic spindle assembly checkpoint protein MAD2A)
- egl-5 (Homeobox protein egl-5)
- nog-1 (Nucleolar GTP-binding protein 1)
